Myxoma virus (strain Uriarra): curated Gene Ontology annotations
Source: UniProt-GOA
Evidence codes: ISS sequence or structural similarity

5'-3' RNA polymerase activity (molecular function, GO:0034062)
- OPG103 (DNA-directed RNA polymerase 21 kDa subunit): enables, ISS

methyltransferase cap1 activity (molecular function, GO:0004483)
- OPG102 (Cap-specific mRNA (nucleoside-2'-O-)-methyltransferase): enables, ISS
